Gene list: Lateral_root_primordium
Species: Homo sapiens
Database: Enrichr library Jensen TISSUES
Set type: genes or proteins expressed in a tissue or cell type
Resource: http://tissues.jensenlab.org/

Genes (15):
ACSL6, ACTBL2, ARL14, FAM107A, GPSM2, GUSB, LARS1, ORC3, PLAC1, PLEKHB1, RBMS2, SACM1L, SLC20A1, TINCR, TNFRSF10B
